Organism: Homo sapiens
Source: Enrichr library Rummagene signatures
Set type: gene sets mined from supplementary tables of open-access papers
Resource: https://rummagene.com/

Labelled down (24):
RIPK3, TRPM4, ITPRID2, SMO, YAP1, TLR3, TARBP2, SLC41A1, TSKU, SULT1A1, SMAD1, SULT1A2, SULT1A3, RHOU, TCIRG1, SGK1, TBC1D16, SULT1A4, POU2AF1, RTN4R, SMAD6, SPATA13, RELB, UGT1A6

Gene set: PMC6547541-13059 2019 1713 MOESM2 ESM.xlsx-Eig DN-Unnamed 65
Study: PMC6547541
